Disease: xeroderma pigmentosum
Species: Mus musculus
Database: Rat Genome Database disease ontology annotations
Description: A syndrome that is characterized by a deficiency in the ability to repair ultraviolet damage that has material basis in autosomal recessive inheritance of DNA repair.
Identifier: DOID:0050427
Synonyms: Kaposi's disease; Kaposi disease
Parent terms: is a autosomal recessive disease; is a pre-malignant neoplasm; is a pigmentation disease; is a syndrome; is a photosensitivity disease; is a Skin Abnormalities; is a Genetic Skin Diseases; is a DNA Repair-Deficiency Disorders
Child terms with annotated genes: XFE progeroid syndrome (2); xeroderma pigmentosum group A (2); xeroderma pigmentosum group C (2); xeroderma pigmentosum group D (2); xeroderma pigmentosum group E (1); xeroderma pigmentosum variant type (1); xeroderma pigmentosum group F (1); xeroderma pigmentosum group G (1); xeroderma pigmentosum group B (1); De Sanctis-Cacchione syndrome (1)
Evidence codes: IAGP association of genotype and phenotype; ISO sequence orthology

Genes annotated directly (11):
- Ercc4 (excision repair cross-complementing rodent repair deficiency, complementation group 4): ISO from ClinVar PMID:20221251; ISO PMID:22824526; ISO PMID:8797827
- Xpc (xeroderma pigmentosum, complementation group C): ISO from ClinVar PMID:10766188; ISO PMID:22824526; ISO from CTD PMID:24084170; 1 more
- Ercc2 (excision repair cross-complementing rodent repair deficiency, complementation group 2): ISO from ClinVar PMID:10447254; ISO PMID:7849702
- Xpa (xeroderma pigmentosum, complementation group A): ISO from ClinVar PMID:1372103; ISO from GAD PMID:15118671; ISO PMID:2234061; 2 more
- Ddb2 (damage specific DNA binding protein 2): ISO from ClinVar PMID:26580448 | susceptibility, ISO PMID:8798680
- Ercc5 (excision repair cross-complementing rodent repair deficiency, complementation group 5): ISO PMID:22824526
- Terf2 (telomeric repeat binding factor 2): IAGP from MouseDO
- Polh (polymerase (DNA directed), eta (RAD 30 related)): ISO from ClinVar PMID:10398605; ISO from CTD PMID:22745795
- Ddb1 (damage specific DNA binding protein 1): ISO PMID:22824526
- Trp53 (transformation related protein 53): ISO from GAD PMID:15118671
- Ercc3 (excision repair cross-complementing rodent repair deficiency, complementation group 3): ISO from ClinVar PMID:16550608; ISO PMID:16947863; ISO PMID:22824526

Further genes annotated to more specific terms (3):
Ercc1, Ercc6, Msh6
